Disease: Encephalomyelitis
Species: Homo sapiens
Database: DisGeNET, all sources
UMLS: C0014070
Class: Disease or Syndrome

Score 0.1 to 0.3 (24):
SPP1, BDNF, CD40, CSF2, GFAP, IFNA1, IFNA13, IFNB1, IFNG, IL1B, IL4, IL6, IL10, IL17A, MBP, MOG, MTR, MAPK1, STAT3, TRBV20OR9-2, TNF, FOXP3, IL23A, NLRP3

Score below 0.1, mostly text-mined (840):
AHR IL2 NFE2L2 CD274 IL17D IL27 IL1A IL9 PLP1 MYDGF AQP4 CD40LG CNTF EPO GABPA TLR4 SIRT1 AIF1 CASP3 CCR7 MAPK14 CX3CR1 ESR1 ESR2 ICAM1
IL2RA IL11 ISG20 ITGA4 ITGAX GNE PPARG CCL2 VDR ALKBH1 CCR2 TSPO CD1D MS4A1 CRK CRYAB CSF3 ACE ATN1 HLA-DRB1 ITGAM P2RX7 PTHLH PTPRC TGFB1
TLR2 TNFRSF1B VCAM1 AIMP2 GRAP2 LRPPRC AHSA1 PRDX5 RNF19A POLDIP2 KRT20 PDXP RBM45 MIR155 CD24 AKT1 APOE CD52 CHRM3 S1PR1 HMGB1 IL6ST IL7 LIF MMP9
NOS2 PPARA RPS19 SGK1 CLDN5 TNFRSF1A VEGFA SPHK1 MSC MALT1 TLR7 RTN4R IL33 MIR146A MIR223 LINC02605 ALB ALCAM ATF4 C5AR1 CAT CD28 CD86 CD44 CD47
CCR6 CNR1 CYBB GPR183 EPHB2 GATA3 NR4A1 HSPA4 IGF1 CXCR2 IL18 CXCL10 ITGAL ITGB2 LAMC2 RPSA LEP LGALS3 NFKB1 NOTCH1 PECAM1 PLA2G4A PSMD7 SMPD1 SOD1
STAT1 MADCAM1 EOMES TP63 TNFSF10 SOCS3 ARHGEF2 PTGES RABEPK LANCL1 TNFSF13B EBNA1BP2 CERS2 RMDN1 RMDN3 SYBU SEMA4A HAVCR2 IL17F RMDN2 ARMH1 MIR142 MIR21 NCF1 H3P28
ACTB PARP1 ALOX5 ANGPT1 APC APOA1 ARG1 ARG2 ATP2B2 B2M BCL2 C5 CASP8 CD38 ENTPD1 CNR2 CRP CSF1R CTLA4 DDIT3 FABP7 FN1 FYB1 GAP43 GAPDH
GCG GJB1 GLP1R GLS GPI CXCR3 NR3C1 GRM1 GRM5 CXCL1 HIF1A HLA-C HMOX1 HNRNPA1 IFNAR1 IL5 IL7R IL13 IRF1 IRF3 LBP LDHA LTBR MAP3K5 MMP2
MMP12 CD200 MPO MST1 MYD88 NT5E NTF3 NR4A2 OMP P2RX4 PRKN PDE4B PIK3CA PIK3CB PIK3CD PIK3CG PPARD PROC KLK6 PTBP1 PTGS2 RAG1 RELA S100A1 S100B
CCL3 CCL5 CCL22 CX3CL1 SELPLG SOD2 STAR SYT1 TGFB2 TGM2 TLR3 TRAF6 TNFRSF4 UCP2 KDM6A CXCR4 CDR3 ULK1 BHLHE40 BECN1 MBTPS1 RIPK1 RIPK2 FADD CFLAR
SLC25A14 NTN1 ABCG2 AIM2 ATG5 SLC25A27 DNM1L TOB1 OLIG2 PRMT5 CXCL13 CD226 PPARGC1A DUSP10 SRRM2 IL37 RBMS3 RGCC IL22 TLR9 TRPM4 PNO1 ACKR3 AICDA GORASP1
CDCP1 WNK1 MUL1 GSDMD SYVN1 MAK16 OLIG1 CD200R1 IL23R CBLL2 IRGM MIRLET7E MIR125A MIR150 MIR326 MIR384 OCLN ABL2 ADCYAP1 ADCYAP1R1 ADH5 ADORA2A ADRA2A ADRB2 AGER
JAG1 AGTR1 AHSG AKT2 ANGPT2 APP APRT AR RHOA BMAL1 ARRB1 ARRB2 ARSA STS BGLAP BGN BHMT PRDM1 BSG C3 C3AR1 VPS51 CALB2 CAPG CASP1
CAV1 CBL CBLB CD2 CD19 CD80 ENTPD2 CD48 CD58 CD68 CD74 CDC42 CDK9 CDKN2A CDKN2D CDR2 CTSC CHAT CHGA CHRNA4 CLU CCR3 CCR4 CCR5 ACKR2
CMKLR1 COL11A2 COMT KLF6 CP CLDN4 CLDN3 CPT1A CREB1 CRMP1 CSF1 CSNK2A1 CTNNB1 CTSE CTSH CTSZ CYBA CYP17A1 CYP27B1 DCX DECR1 DPYSL2 DRD5 TSC22D3 DUSP1
DUSP2 E2F1 EDN1 EGF EGFR EGR1 EGR2 ELANE ELAVL3 ERCC1 ERN1 EZH2 F2RL1 F9 F10 FANCC FASN FCGR2B FGFR1 FOXO3 FLT4 FOLR2 MTOR FTH1 FUT7
FUT8 ACKR1 GCK CBLIF GJA1 GLI1 GLUL GOT1 GOT2 GPR17 GPX4 GRIA4 GRN GRM4 CXCL2 GSN HCRT HDAC1 CFH NRG1 HINT1 HLA-DPB1 HLA-DRB5 HMGCR HPRT1
HPX HRH1 HRH2 PRMT1 HSPD1 NDST1 TNC IFNR IGF2 IL1R1 IL1RN IL2RB IL3 IL9R IL11RA IL15 TNFRSF9 IRF4 ITGA5 CD82 KCNK2 KCNK3 KIT LAG3 LCN2
LDLR LGALS1 LGALS4 LGALS8 LGALS9 LIFR LLGL1 LPA LY75 SMAD7 MAP1B MAPT MAS1 MC1R CD46 MECP2 MFAP1 CIITA MIP NR3C2 MMP3 MMP8 MST1R NCAM1 NEFM
NELL1 NEFL NFE2L1 NGFR NRF1 NTRK1 OPA1 CLDN11 P4HB PCBP1 PCSK1 PDE4D PDE7A PDGFRA PDGFRB PDK4 PGF ABCB1 PHB1 PKM PLA2G1B PLA2G2A PLG POU2AF1 PPIA
PPID PTPA PRKCA PKN2 PRKCQ MAPK3 EIF2AK2 PRL KLK10 PSEN1 PSMB8 PSMB9 PSMD10 PTEN PTGDS PTGER4 PTH PTK2 PTN PTPN6 RAB5A RAC1 RAC2 RAF1 REG1A
RFX1 RNASE3 RPS6KB1 SORT1 SATB1 SCN8A SCNN1A CCL1 CCL4 CCL11 CCL17 CCL20 CCL25 CXCL11 XCL1 SDC1 CXCL12 SELE SELP ST3GAL4 SLC6A1 SLC6A11 SLC6A13 SLC9A3 SLC12A2
SLC18A3 SUMO3 SIGLEC1 SNCB SNCA SOAT1 SPARC STAT4 STAT6 STK11 ABCC8 SYN1 SYN2 TAT TBCA TCF7 ZEB1 PPP1R11 TDO2 TGFA TGFB3 TGFBR2 TH THBD THY1
TIAM1 TIMP1 ICAM5 TP53 TPI1 HSP90B1 TRAF2 TRPM2 UTRN VASP VEGFB VIM TRPV1 WNT3 XBP1 XBP1P1 YWHAZ DNALI1 COIL FZD4 PLA2G6 STK24 GPR65 SEMA7A MAP4K3
CST7 DEGS1 DENR PSMG1 AOC3 SOCS1 PDE5A DGAT1 DLK1 GALR2 NRP1 SOCS2 NR1I2 SQSTM1 MBD2 CH25H HIP1R CCRL2 LPAR2 IL32 PNMA1 AIMP1 CD83 KLF4 TRIP4
CD163 NHERF2 KL GSTO1 EIF2AK3 IL27RA GOSR1 CCL4L2 HDAC9 HEPH ARNT2 USP15 AKT3 HDAC6 TSPAN32 PPIF BCAP31 PSME3 EIF1 PRSS16 CCL26 SEMA3A BTN2A2 NOD1 SEMA6B
KAT5 POSTN AVIL NES CCR9 GJB6 HPSE CYP46A1 PRDX3 RAB32 LILRA1 DUSP14 KLK8 IRAK3 PADI2 HRH3 VSIG4 STK38 MGLL IKZF2 RASA3 KLRK1 CD93 ATF6 WDTC1
CDK19 MCF2L2 CUL9 MAST2 LRCH1 GANAB ZDHHC17 DICER1 TARDBP TNFRSF13B LPAR3 SMUG1 DAPK2 BACE1 PPP1R15A SLC7A11 IL17RA PANX1 TXN2 ZBTB20 FOXP1 HPGDS SGSM3 TRBV13 TMEM176B
THYN1 PYCARD TBK1 ICOS ERVW-1 CXXC1 MINK1 DELEC1 TMED5 POLR1D GAL EGFL7 GP6 MZB1 KCNK9 SLC22A17 TLR8 TNFRSF12A ISYNA1 SIRT6 GDE1 PIAS4 RASD1 TREM2 PIMREG
DLL4 RRN3 PGPEP1 CASZ1 TUG1 LAMTOR1 ATG16L1 SLC52A1 TNFRSF19 OTUB1 SLC7A10 SPHK2 RGMA PELI1 CEMIP ABHD6 NDRG2 SLC12A5 MAVS PDP2 WDR48 SUGP1 HAMP JAM2 IL21
LGR6 BACH2 GAS5 SRR VSIR NOD2 P2RY12 IL25 TRPM8 HECTD3 ANKRD55 EHMT1 CCDC134 TET1 DNAJC5 CD276 DOCK8 SESN2 CD99L2 KISS1R CRACR2A IL17RC LINGO1 SLAMF9 SLAMF6
C1QTNF6 MRGPRX3 MRGPRX4 TAGAP PIK3AP1 GPR151 SIRPA PLB1 GPBAR1 ASPRV1 CLEC12A STOML3 OXER1 PGAM5 ADGRG3 GPRC6A CERS6 SFTA3 NCR3 MRGPRX1 NPAS4 TSPAN33 TGM6 AMIGO2 SPMIP8
MALAT1 ILDR2 CCL4L1 MIR132 MIR140 MIR15B MIR17 MIR181C MIR182 MIR19B1 MIR219A1 MIR221 MIR23B MIR26A1 MIR27A MIR30A MIR30D VN1R17P GPR166P MIR338 MIR20B MIR409 MIR146B MIR497 HNRNPA1P10
POTEF CDKN2B-AS1 HOTAIR ZGLP1 HBD AFA1 MIR374C LY75-CD302 KLRC4-KLRK1 ERVK-20 ERVK-18 LINC-ROR ERVK-32 H3P13 H3P24
